ANGUIDIN
Homo sapiens, DGIdb

Targets (4):
- ATAD5 (ATPase family AAA domain containing 5): DTC
- HTT (huntingtin): DTC
- NFE2L2 (NFE2 like bZIP transcription factor 2): DTC
- SMAD3 (SMAD family member 3): DTC
